Organism: Mus musculus
Source: DIANA-TarBase v9

Targets supported by HITS-CLIP (4):
- Azin1 (antizyme inhibitor 1)
- Ccny (cyclin Y)
- Map4k4 (mitogen-activated protein kinase kinase kinase kinase 4)
- Tbk1 (TANK-binding kinase 1)

microRNA: mmu-miR-653-5p
